polyubiquitin binding
Homo sapiens, Harmonizome dataset GO Molecular Function Annotations 2015

Interacting selectively and non-covalently with a polymer of ubiqutin. (Gene Ontology, GO_0031593)

Link: http://amigo.geneontology.org/amigo/term/GO:0031593
Set type: molecular function

Genes (35):
- AGAP3 (ArfGAP with GTPase domain, ankyrin repeat and PH domain 3)
- BRCC3 (BRCA1/BRCA2-containing complex subunit 3)
- DZIP3 (DAZ interacting zinc finger protein 3)
- RAD18 (RAD18 E3 ubiquitin protein ligase)
- UIMC1 (ubiquitin interaction motif containing 1)
- BAG6 (BAG cochaperone 6)
- HDAC6 (histone deacetylase 6)
- ATRIP (ATR interacting protein)
- FAAP20 (FA core complex associated protein 20)
- VCP (valosin containing protein)
- PRPF8 (pre-mRNA processing factor 8)
- BABAM2 (BRISC and BRCA1 A complex member 2)
- ABRAXAS2 (abraxas 2, BRISC complex subunit)
- TAB2 (TGF-beta activated kinase 1 (MAP3K7) binding protein 2)
- SQSTM1 (sequestosome 1)
- RAD23A (RAD23 nucleotide excision repair protein A)
- RNF168 (ring finger protein 168)
- TNIP3 (TNFAIP3 interacting protein 3)
- UBQLN4 (ubiquilin 4)
- RNF169 (ring finger protein 169)
- AGL (amylo-alpha-1,6-glucosidase and 4-alpha-glucanotransferase)
- ZRANB3 (zinc finger RANBP2-type containing 3)
- IKBKG (inhibitor of nuclear factor kappa B kinase regulatory subunit gamma)
- OPTN (optineurin)
- RAD23B (RAD23 nucleotide excision repair protein B)
- ZRANB1 (zinc finger RANBP2-type containing 1)
- TNIP2 (TNFAIP3 interacting protein 2)
- PARP10 (poly(ADP-ribose) polymerase family member 10)
- UBXN1 (UBX domain protein 1)
- SHARPIN (SHANK associated RH domain interactor)
- EPS15 (epidermal growth factor receptor pathway substrate 15)
- ZFAND6 (zinc finger AN1-type containing 6)
- ABRAXAS1 (abraxas 1, BRCA1 A complex subunit)
- OTUD7B (OTU deubiquitinase 7B)
- SPRTN (SprT-like N-terminal domain)
